Organism: Mus musculus
Source: miEAA, GO Annotations mature

microRNAs (1):
mmu-miR-34a-5p

microRNA set: negative regulation of vascular wound healing (GO:0061044)
